phosphatidylinositol transfer activity
Xenopus tropicalis, Gene Ontology annotations

Removes phosphatidylinositol from a membrane or a monolayer lipid particle, transports it through the aqueous phase while protected in a hydrophobic pocket, and brings it to an acceptor membrane or lipid particle.

Identifier: GO:0008526
Synonyms: phosphatidylinositol carrier activity
Parent terms: is a lipid transfer activity
Aspect: molecular function
Evidence codes: IBA biological aspect of ancestor; ISS sequence or structural similarity

Genes annotated directly (1):
- pitpnc1 (phosphatidylinositol transfer protein, cytoplasmic 1): enables, ISS; IBA

Genes annotated directly: enables, IBA (8):
c2cd2l, LOC100493137, pitpna, pitpnb, pitpnb.2, pitpnc1l, pitpnm2, tnfaip8l3
